Gene list: graft vs host disease; leukemia, myeloid, acute
Species: Homo sapiens
Database: Harmonizome dataset GAD Gene-Disease Associations
Description: disease cluster belonging to disease group cancer (Genetic Association Database)
Set type: disease
Association: gene-disease associations curated from genetic association studies
Measurement: genetic association by data aggregation from genome-wide association and other genetic association studies

Genes (19):
KIR2DL2 KIR2DP1 KIR2DS2 KIR3DL3 KIR3DL1 KIR2DS1 HLA-C KIR2DL1 HLA-B KIR3DP1 HLA-DQB1 HLA-DRB1 KIR3DS1 KIR2DS5 KIR3DL2 HLA-A KIR2DL5A KIR2DL4 KIR2DS4
